sdh
Homo sapiens, Harmonizome dataset GeneRIF Biological Term Annotations

Set type: biological term
Association: gene-biological term associations from literature-supported statements describing functions of genes
Measurement: association by literature curation

Genes (12):
TRAP1, SORD, KIT, VHL, SDHA, FH, SDHD, PDGFRA, RET, SDHC, IGF1R, SDHB
